# arylsulfatase activity

Organism: Homo sapiens
Source: Gene Ontology annotations
Aspect: molecular function
Evidence codes: EXP inferred from experiment; IBA biological aspect of ancestor; IDA direct assay; IEA electronic annotation; IMP mutant phenotype; TAS traceable author statement

Catalysis of the reaction: a phenol sulfate + H2O = a phenol + sulfate.

Genes annotated directly (14):
- ARSL (arylsulfatase L): enables, EXP PMID:7720070; TAS PMID:9192838; IDA PMID:9497243; IEA; 1 more
- SULF2 (sulfatase 2): enables, IDA PMID:12368295; IMP PMID:19520866; IMP PMID:30788513; IMP PMID:35294879; 1 more
- ARSI (arylsulfatase family member I): enables, TAS PMID:16174644; IEA
- SULF1 (sulfatase 1): enables, IDA PMID:12368295; IMP PMID:19520866; IEA
- ARSK (arylsulfatase family member K): enables, TAS PMID:16174644; IMP PMID:23986440; IEA; IBA
- GALNS (galactosamine (N-acetyl)-6-sulfatase): enables, IBA
- ARSJ (arylsulfatase family member J): enables, TAS PMID:16174644; IEA
- STS (steroid sulfatase): enables, IBA
- ARSH (arylsulfatase family member H): enables, TAS PMID:16174644; IBA
- ARSG (arylsulfatase G): enables, TAS PMID:16174644; IDA PMID:18283100; IMP PMID:29300381; IBA
- ARSA (arylsulfatase A): enables, IDA (has input beta-D-3-sulfogalactosyl-(1->4)-beta-D-glucosyl-(1<->1')-ceramide(1-); has output sulfate; has output beta-D-galactosyl-(1->4)-beta-D-glucosyl-(1<->1)-ceramide) PMID:25553303; TAS PMID:2562955; IBA
- ARSF (arylsulfatase F): enables, IDA PMID:9192838; TAS PMID:9192838; IEA; IBA
- ARSB (arylsulfatase B): enables, TAS PMID:2303452; IEA
- ARSD (arylsulfatase D): enables, TAS PMID:7720070; IBA

Shown not to apply (1):
- ARSG : enables, IDA PMID:12461688

Identifier: GO:0004065
Synonyms: arylsulphatase activity
Parent terms: is a sulfuric ester hydrolase activity
